Organism: Schizosaccharomyces pombe
Source: Gene Ontology annotations
Aspect: biological process
Evidence codes: EXP inferred from experiment; IBA biological aspect of ancestor; IEA electronic annotation

Genes annotated directly (1):
- gdh2 (NAD-dependent glutamate dehydrogenase Gdh2): involved in, EXP PMID:28982178; IEA; IBA

GO term: L-glutamate catabolic process
The chemical reactions and pathways resulting in the breakdown of L-glutamate.
Identifier: GO:0006538
Synonyms: glutamate breakdown; glutamate catabolism; glutamate degradation; glutamic acid catabolic process; glutamic acid catabolism
Parent terms: is a glutamate metabolic process; is a amino acid catabolic process; is a dicarboxylic acid catabolic process; is a proteinogenic amino acid catabolic process
